Disease: Klippel-Feil syndrome
Species: Homo sapiens
Database: Rat Genome Database disease ontology annotations
Description: A physical disorder that is characterized by abnormal segmentation of the vertebra during fetal development which results in fusion located in cervical vertebra.
Identifier: DOID:10426
Synonyms: autosomal dominant Klippel-Feil syndrome; autosomal recessive Klippel-Feil syndrome; cervical fusion syndrome; cervical vertebral fusion, autosomal dominant; Cervical vertebral fusion, autosomal recessive; congenital dystrophia brevicollis
Parent terms: is a spinal disease; is a physical disorder; is a dysostosis; is a syndrome; is a Musculoskeletal Abnormalities
Child terms with annotated genes: Klippel-Feil syndrome 1 (1); Klippel-Feil syndrome 2 (1); Klippel-Feil syndrome 3 (1); Klippel-Feil syndrome 4 (1)
Evidence codes: EXP inferred from experiment; IAGP association of genotype and phenotype

Genes annotated directly (7):
- MEOX1 (mesenchyme homeobox 1): EXP from CTD
- LRRC8A (leucine rich repeat containing 8 VRAC subunit A): IAGP from ClinVar PMID:25741868
- KMT2A (lysine methyltransferase 2A): IAGP from ClinVar PMID:25741868
- MYO18B (myosin XVIIIB): IAGP from ClinVar PMID:25741868
- GDF6 (growth differentiation factor 6): EXP from CTD; EXP from CTD PMID:18425797; IAGP from ClinVar PMID:19864492; 3 more
- TBX2 (T-box transcription factor 2): IAGP from ClinVar PMID:25741868
- UBE2I (ubiquitin conjugating enzyme E2 I): IAGP from ClinVar PMID:25741868

Further genes annotated to more specific terms (1):
GDF3
